Homologous recombination
Rattus norvegicus, Wikipathways, Enrichment Map gene sets

Identifier: WP1296

Genes (11):
- Brca2 (BRCA2, DNA repair associated)
- Fsbp (fibrinogen silencer binding protein)
- Nbn (nibrin)
- Pold1 (DNA polymerase delta 1, catalytic subunit)
- Pold2 (DNA polymerase delta 2, accessory subunit)
- Pold3 (DNA polymerase delta 3, accessory subunit)
- Pold4 (DNA polymerase delta 4, accessory subunit)
- Rad50 (RAD50 double strand break repair protein)
- Rad51 (RAD51 recombinase)
- Rad52 (RAD52 DNA repair protein)
- Rad54b (RAD54 homolog B)
